Organism: Homo sapiens
Source: miEAA, NPInter mature

microRNAs (20):
hsa-miR-369-3p, hsa-miR-18a-3p, hsa-miR-433-3p, hsa-miR-374a-3p, hsa-miR-542-3p, hsa-miR-106a-3p, hsa-miR-4735-5p, hsa-miR-502-5p, hsa-miR-532-3p, hsa-miR-501-3p, hsa-miR-493-5p, hsa-miR-1197, hsa-miR-384, hsa-miR-323a-3p, hsa-miR-652-3p, hsa-miR-103a-2-5p, hsa-miR-18b-5p, hsa-miR-410-3p, hsa-miR-142-3p, hsa-miR-340-5p

microRNA set: NONHSAG042393
